OR6C70 (Homo sapiens): relations recorded in curated interaction databases

OR6C70 interacts with KLK10 (IntAct/BioGRID) [PMID 26186194, 28514442].